microRNA set: negative regulation of establishment of RNA localization to telomere (GO:1904911)
Species: Mus musculus
Database: miEAA, GO Annotations indirect mature

microRNAs (1):
- mmu-miR-692
